Set: thalassemia
Species: Homo sapiens
Database: Harmonizome dataset GeneRIF Biological Term Annotations
Description: OMIM mapping confirmed by DO. [LS]. (Human Disease Ontology, DOID_10241)
Set type: biological term
Association: gene-biological term associations from literature-supported statements describing functions of genes
Measurement: association by literature curation

Genes (43):
TWSG1, JAK2, HFE, GSTT1, TERT, DKK1, GDF15, HBA2, SLC40A1, CYP2E1, TNFSF11, GATA1, ZFPM1, VDR, CYP3A4, UGT1A1, IFNL3, CD1C, CADM1, TFRC, CTLA4, BCL11A, NPPB, TGFB1, AHSP,
CD1B, HBE1, HAMP, SLC4A1, CYP1A2, PEPD, GSTM1, HBG2, PPARG, CKM, TNNI3, MTHFR, COL1A1, DLX4, TNFRSF11B, HBD, HBB, HBA1
